Leukemia, Myelogenous, Chronic, BCR-ABL Positive
Homo sapiens, miEAA, HMDD precursor

microRNAs (9):
hsa-mir-126, hsa-mir-362, hsa-mir-21, hsa-mir-221, hsa-mir-34a, hsa-mir-222, hsa-mir-181a-2, hsa-mir-520a, hsa-mir-155
